protein K63-linked ubiquitination
Homo sapiens, Harmonizome dataset GO Biological Process Annotations 2023

A protein ubiquitination process in which a polymer of ubiquitin, formed by linkages between lysine residues at position 63 of the ubiquitin monomers, is added to a protein. K63-linked ubiquitination does not target the substrate protein for degradation, but is involved in several pathways, notably as a signal to promote error-free DNA postreplication repair. (Gene Ontology, GO_0070534)

Link: http://amigo.geneontology.org/amigo/term/GO_0070534
Set type: biological process
Association: gene-biological process associations from curated gene annotations
Measurement: association by literature curation

Genes (55):
RNF167, RNF213, TRAF4, TRIM27, UBE2E3, PELI1, TRAF3IP2, TRIM5, ZFP91, HECTD1, UBE2NL, UBE2V1, TRAF6, TRIM22, UBE2O, UBE2S, TRIM31, RNF4, TRAF5, PRKN, ARIH2, TRIM65, WWP2, UBE2G1, RNF126,
PELI3, NEDD4, STUB1, TRIM21, PRPF19, TRIM56, UBE2B, UBE2V2, TRIM8, LOC122513141, RNF8, RNF186, UBE2N, UBE2E2, RNF115, BFAR, RNF5, ITCH, TRIM3, TRAF1, TRAF2, RNF152, ZNF598, RNF135, UBE2T,
ARRDC4, TRAF3, RNF168, MAGEL2, UBE2D4
